# Nelfa (negative elongation factor complex member A, Whsc2)

Organism: Mus musculus
Source: TransmiR v3, ChIP-seq

Level 1: binding at a predicted promoter (100):
- mmu-let-7a-2
- mmu-let-7i
- mmu-mir-100
- mmu-mir-101c
- mmu-mir-12180
- mmu-mir-12181
- mmu-mir-12185
- mmu-mir-12186
- mmu-mir-12187
- mmu-mir-12188
- mmu-mir-12191
- mmu-mir-12192
- mmu-mir-12193
- mmu-mir-12194
- mmu-mir-12197
- mmu-mir-12201
- mmu-mir-12202
- mmu-mir-12205
- mmu-mir-12206
- mmu-mir-1231
- mmu-mir-1271
- mmu-mir-129b
- mmu-mir-130c
- mmu-mir-132
- mmu-mir-138-2
- mmu-mir-146b
- mmu-mir-17
- mmu-mir-187
- mmu-mir-18a
- mmu-mir-1900
- mmu-mir-1901
- mmu-mir-1903
- mmu-mir-1905
- mmu-mir-192
- mmu-mir-1932
- mmu-mir-194-2
- mmu-mir-1945
- mmu-mir-1946b
- mmu-mir-1953
- mmu-mir-195a
- mmu-mir-1962
- mmu-mir-196b
- mmu-mir-1970b
- mmu-mir-1970c
- mmu-mir-19a
- mmu-mir-19b-1
- mmu-mir-204
- mmu-mir-20a
- mmu-mir-212
- mmu-mir-219a-1
- mmu-mir-21c
- mmu-mir-26b
- mmu-mir-3079
- mmu-mir-3083b
- mmu-mir-3086
- mmu-mir-3089
- mmu-mir-342
- mmu-mir-3471-1
- mmu-mir-3473c
- mmu-mir-484
- mmu-mir-497a
- mmu-mir-497b
- mmu-mir-5104b
- mmu-mir-5119
- mmu-mir-5124a
- mmu-mir-5129
- mmu-mir-5135
- mmu-mir-5136
- mmu-mir-5615-1
- mmu-mir-5615-2
- mmu-mir-5620
- mmu-mir-5627
- mmu-mir-6236
- mmu-mir-6347
- mmu-mir-6369
- mmu-mir-6376
- mmu-mir-6906
- mmu-mir-6927
- mmu-mir-695
- mmu-mir-6981
- mmu-mir-6989
- mmu-mir-7004
- mmu-mir-7085
- mmu-mir-7117
- mmu-mir-713
- mmu-mir-718
- mmu-mir-762
- mmu-mir-7671
- mmu-mir-7687
- mmu-mir-804
- mmu-mir-8091
- mmu-mir-8105
- mmu-mir-8107
- mmu-mir-8109
- mmu-mir-8111
- mmu-mir-8120
- mmu-mir-9-2
- mmu-mir-92a-1
- mmu-mir-9718
- mmu-mir-9768

Level 2: binding at a promoter supported by high-throughput data (599):
mmu-mir-5116, mmu-mir-101b, mmu-mir-3063, mmu-mir-99b, mmu-mir-222, mmu-mir-652, mmu-mir-7037, mmu-mir-5621, mmu-mir-6914, mmu-mir-1192, mmu-mir-3098, mmu-mir-6392, mmu-mir-101a, mmu-mir-6931, mmu-mir-7020, mmu-mir-7219, mmu-mir-7116, mmu-mir-7014, mmu-mir-1197, mmu-mir-770, mmu-mir-668, mmu-mir-6922, mmu-mir-1957a, mmu-let-7e, mmu-mir-148b,
mmu-mir-5622, mmu-mir-199a-1, mmu-mir-186, mmu-mir-106b, mmu-mir-7015, mmu-mir-8093, mmu-mir-7013, mmu-mir-6907, mmu-mir-1954, mmu-mir-8098, mmu-mir-5134, mmu-mir-6908, mmu-mir-218-2, mmu-mir-6967-2, mmu-mir-6915, mmu-mir-6998, mmu-mir-376c, mmu-mir-3100, mmu-let-7f-1, mmu-mir-293, mmu-mir-7083, mmu-mir-329, mmu-mir-6939, mmu-mir-26a-2, mmu-mir-380,
mmu-mir-5128, mmu-mir-3474, mmu-mir-181b-2, mmu-mir-574, mmu-mir-7578, mmu-mir-6911, mmu-mir-6964, mmu-mir-678, mmu-mir-7087, mmu-mir-7088, mmu-mir-7069, mmu-mir-8118, mmu-mir-7065, mmu-mir-5625, mmu-mir-431, mmu-mir-1896, mmu-mir-546, mmu-mir-92b, mmu-mir-30d, mmu-mir-343, mmu-mir-7003, mmu-mir-7017, mmu-mir-324, mmu-mir-1966, mmu-mir-5618,
mmu-mir-6961, mmu-mir-1949, mmu-mir-7057, mmu-mir-3099, mmu-mir-6418, mmu-mir-6916, mmu-mir-1956, mmu-mir-693, mmu-mir-6953, mmu-mir-3068, mmu-mir-93, mmu-mir-1191a, mmu-mir-301a, mmu-mir-6987, mmu-mir-6954, mmu-mir-22, mmu-mir-7668, mmu-mir-1668, mmu-mir-6997, mmu-mir-6943, mmu-mir-6335, mmu-mir-7008, mmu-mir-3064, mmu-mir-96, mmu-mir-323,
mmu-mir-6945, mmu-mir-665, mmu-mir-758, mmu-mir-7026, mmu-mir-7051, mmu-mir-3101, mmu-mir-1843a, mmu-mir-183, mmu-mir-134, mmu-mir-3094, mmu-mir-3084-1, mmu-mir-221, mmu-mir-291a, mmu-mir-3473f, mmu-mir-6902, mmu-mir-6978, mmu-mir-7064, mmu-mir-34c, mmu-mir-412, mmu-mir-8092, mmu-mir-3618, mmu-mir-677, mmu-mir-1191b, mmu-mir-6937, mmu-mir-8114,
mmu-mir-3569, mmu-mir-7052, mmu-mir-7023, mmu-mir-139, mmu-mir-7060, mmu-mir-145a, mmu-mir-7237, mmu-mir-1306, mmu-mir-495, mmu-mir-219b, mmu-mir-345, mmu-mir-7225, mmu-mir-350, mmu-mir-1958, mmu-mir-28a, mmu-mir-6925, mmu-mir-6345, mmu-mir-7660, mmu-mir-7090, mmu-mir-7033, mmu-mir-25, mmu-mir-6986, mmu-mir-1968, mmu-mir-31, mmu-mir-7002,
mmu-mir-7654, mmu-mir-7001, mmu-mir-24-1, mmu-mir-107, mmu-mir-224, mmu-mir-410, mmu-mir-692-3, mmu-mir-6946, mmu-mir-7664, mmu-mir-199a-2, mmu-mir-200b, mmu-mir-1947, mmu-mir-6984, mmu-mir-450a-2, mmu-mir-7074, mmu-mir-423, mmu-mir-6930, mmu-mir-337, mmu-mir-5106, mmu-mir-2137, mmu-mir-701, mmu-mir-6932, mmu-mir-136, mmu-mir-5710, mmu-mir-29b-2,
mmu-mir-485, mmu-mir-686, mmu-mir-425, mmu-mir-3473g, mmu-mir-377, mmu-mir-7079, mmu-mir-7053, mmu-mir-1933, mmu-mir-673, mmu-mir-122, mmu-mir-1894, mmu-mir-409, mmu-mir-491, mmu-mir-6926, mmu-mir-7659, mmu-mir-7089, mmu-mir-877, mmu-mir-30c-1, mmu-let-7f-2, mmu-mir-7670, mmu-let-7a-1, mmu-mir-1188, mmu-mir-6999, mmu-mir-700, mmu-mir-7646,
mmu-mir-7042, mmu-mir-6968, mmu-mir-6970, mmu-mir-6942, mmu-mir-688, mmu-mir-3084-2, mmu-mir-487b, mmu-mir-6919, mmu-mir-1906-1, mmu-mir-8094, mmu-mir-3572, mmu-mir-301b, mmu-mir-6933, mmu-mir-6913, mmu-mir-3473e, mmu-mir-1963, mmu-mir-103-1, mmu-mir-7666, mmu-mir-8108, mmu-mir-411, mmu-mir-5709, mmu-mir-30e, mmu-mir-218-1, mmu-mir-433, mmu-mir-1898,
mmu-mir-27b, mmu-mir-6904, mmu-mir-16-2, mmu-mir-6920, mmu-mir-140, mmu-mir-7071, mmu-mir-7081, mmu-mir-26a-1, mmu-mir-6352, mmu-mir-7648, mmu-mir-6374, mmu-mir-292a, mmu-mir-6960, mmu-mir-3473a, mmu-mir-33, mmu-mir-494, mmu-mir-1198, mmu-mir-6921, mmu-mir-3070-1, mmu-mir-6950, mmu-mir-7084, mmu-mir-7652, mmu-mir-7213, mmu-mir-8104, mmu-let-7b,
mmu-mir-697, mmu-mir-6941, mmu-mir-3082, mmu-mir-3057, mmu-mir-541, mmu-mir-125a, mmu-mir-148a, mmu-mir-127, mmu-mir-6516, mmu-mir-3154, mmu-mir-7077, mmu-mir-7226, mmu-mir-210, mmu-mir-326, mmu-mir-6538, mmu-mir-7029, mmu-mir-6938, mmu-mir-7667, mmu-mir-7672, mmu-mir-7036b, mmu-mir-1843b, mmu-mir-7035, mmu-mir-1a-2, mmu-mir-3095, mmu-mir-7067,
mmu-mir-6944, mmu-mir-1902, mmu-mir-7019, mmu-mir-707, mmu-mir-7663, mmu-mir-1955, mmu-mir-3069, mmu-mir-6909, mmu-mir-133a-1, mmu-mir-7009, mmu-mir-7018, mmu-mir-8106, mmu-mir-7658, mmu-mir-432, mmu-mir-6947, mmu-mir-7082, mmu-mir-543, mmu-mir-7650, mmu-mir-7675, mmu-mir-378a, mmu-mir-7662, mmu-mir-5114, mmu-mir-6898, mmu-mir-1839, mmu-mir-1948,
mmu-mir-7030, mmu-mir-7677, mmu-mir-760, mmu-mir-3075, mmu-mir-130a, mmu-mir-382, mmu-mir-6769b, mmu-mir-295, mmu-mir-6371, mmu-mir-9769, mmu-mir-7063, mmu-mir-7227, mmu-mir-704, mmu-mir-339, mmu-mir-761, mmu-mir-29c, mmu-mir-7068, mmu-mir-6975, mmu-mir-3061, mmu-mir-24-2, mmu-mir-6979, mmu-mir-1943, mmu-mir-7043, mmu-mir-6962, mmu-mir-666,
mmu-mir-6966, mmu-mir-7036a, mmu-mir-7032, mmu-mir-182, mmu-mir-6903, mmu-mir-199b, mmu-mir-5125, mmu-mir-544, mmu-mir-1190, mmu-mir-8112, mmu-mir-7119, mmu-mir-6935, mmu-mir-376a, mmu-mir-6896, mmu-mir-3103, mmu-mir-7050, mmu-mir-7041, mmu-mir-149, mmu-mir-34b, mmu-mir-7a-1, mmu-mir-7075, mmu-mir-6958, mmu-mir-1942, mmu-mir-3535, mmu-mir-6980,
mmu-mir-6951, mmu-mir-5133, mmu-mir-698, mmu-mir-6912, mmu-mir-500, mmu-mir-501, mmu-mir-6391, mmu-mir-23a, mmu-mir-128-1, mmu-mir-496a, mmu-mir-1936, mmu-mir-6990, mmu-mir-21a, mmu-mir-3473d, mmu-mir-450b, mmu-mir-3091, mmu-mir-1927, mmu-mir-207, mmu-mir-6400, mmu-mir-7674, mmu-mir-6359, mmu-mir-453, mmu-mir-7673, mmu-mir-322, mmu-mir-1950,
mmu-mir-1b, mmu-mir-542, mmu-mir-3076, mmu-mir-6992, mmu-mir-6905, mmu-mir-6967-1, mmu-mir-125b-1, mmu-mir-6403, mmu-mir-23b, mmu-mir-7655, mmu-mir-1967, mmu-mir-706, mmu-mir-1930, mmu-mir-6407, mmu-mir-6399, mmu-mir-5101, mmu-mir-5121, mmu-mir-7661, mmu-mir-5103, mmu-mir-370, mmu-mir-450a-1, mmu-mir-1249, mmu-mir-3097, mmu-mir-340, mmu-mir-7091,
mmu-mir-7093, mmu-mir-872, mmu-mir-692-2, mmu-mir-6993, mmu-mir-193a, mmu-mir-7048, mmu-mir-1893, mmu-mir-3960, mmu-mir-30c-2, mmu-mir-6901, mmu-mir-6539, mmu-mir-362, mmu-mir-133a-2, mmu-mir-7027, mmu-mir-7045, mmu-mir-3620, mmu-mir-6995, mmu-mir-6541, mmu-mir-505, mmu-mir-7022, mmu-mir-379, mmu-mir-300, mmu-mir-598, mmu-mir-3060, mmu-mir-7682,
mmu-mir-7006, mmu-mir-3058, mmu-mir-7679, mmu-mir-155, mmu-mir-8101, mmu-mir-7238, mmu-mir-6918, mmu-mir-6976, mmu-mir-692-1, mmu-mir-3066, mmu-mir-1964, mmu-mir-7086, mmu-mir-1193, mmu-mir-7647, mmu-mir-335, mmu-mir-5098, mmu-mir-6956, mmu-mir-7012, mmu-mir-3070-2, mmu-mir-7038, mmu-let-7d, mmu-mir-7024, mmu-mir-320, mmu-mir-126a, mmu-mir-1291,
mmu-mir-7231, mmu-mir-3087, mmu-mir-8097, mmu-mir-654, mmu-mir-376b, mmu-mir-7235, mmu-mir-6952, mmu-let-7c-2, mmu-mir-299a, mmu-mir-5130, mmu-mir-709, mmu-mir-540, mmu-mir-664, mmu-mir-3081, mmu-mir-16-1, mmu-mir-7054, mmu-mir-191, mmu-mir-7005, mmu-mir-200a, mmu-mir-154, mmu-mir-705, mmu-mir-5123, mmu-mir-5623, mmu-mir-181a-2, mmu-mir-214,
mmu-mir-219c, mmu-mir-3072, mmu-mir-5619, mmu-mir-27a, mmu-mir-7046, mmu-mir-7224, mmu-mir-6936, mmu-let-7g, mmu-mir-7651, mmu-mir-7078, mmu-mir-188, mmu-mir-6353, mmu-mir-181b-1, mmu-mir-5100, mmu-mir-7236, mmu-mir-679, mmu-mir-466q, mmu-mir-6991, mmu-mir-763, mmu-mir-331, mmu-mir-3062, mmu-mir-721, mmu-mir-7653, mmu-mir-6897, mmu-mir-1938,
mmu-mir-532, mmu-mir-6899, mmu-mir-130b, mmu-mir-6988, mmu-mir-7040, mmu-mir-181a-1, mmu-mir-671, mmu-mir-6910, mmu-mir-5624, mmu-mir-15b, mmu-mir-702, mmu-mir-7212, mmu-mir-7070, mmu-mir-6977, mmu-mir-7061, mmu-mir-7118, mmu-mir-32, mmu-mir-6387, mmu-mir-7657, mmu-mir-1931, mmu-mir-1929, mmu-mir-5046, mmu-mir-381, mmu-mir-143, mmu-mir-6929,
mmu-mir-539, mmu-mir-341, mmu-mir-687, mmu-mir-6955, mmu-mir-7031, mmu-mir-6934, mmu-mir-3077, mmu-mir-3092, mmu-mir-493, mmu-mir-7669, mmu-mir-15a, mmu-mir-503, mmu-mir-744, mmu-mir-30a, mmu-mir-369, mmu-mir-7016, mmu-mir-3108, mmu-mir-3971, mmu-mir-882, mmu-mir-6971, mmu-mir-434, mmu-mir-3102, mmu-mir-8102, mmu-mir-452, mmu-mir-6965,
mmu-mir-5616, mmu-mir-7021, mmu-mir-152, mmu-mir-7092, mmu-mir-7028, mmu-mir-8115, mmu-mir-6959, mmu-mir-5122, mmu-mir-98, mmu-mir-7049, mmu-mir-351, mmu-mir-1934, mmu-mir-5132, mmu-mir-8100, mmu-mir-1892, mmu-mir-291b, mmu-mir-7039, mmu-mir-3067, mmu-mir-294, mmu-mir-7073, mmu-mir-2861, mmu-mir-7115, mmu-mir-290a, mmu-mir-151, mmu-mir-6963,
mmu-mir-1a-1, mmu-mir-6948, mmu-mir-719, mmu-mir-5131, mmu-mir-1951, mmu-mir-5113, mmu-mir-3112, mmu-mir-8103, mmu-mir-1960, mmu-mir-1981, mmu-mir-6900, mmu-mir-429, mmu-mir-185, mmu-mir-7665, mmu-mir-3113, mmu-mir-146a, mmu-mir-3109, mmu-mir-103-2, mmu-mir-6996, mmu-mir-7034, mmu-mir-667, mmu-mir-6994, mmu-mir-1982, mmu-mir-6928
